Organism: Macaca mulatta
Source: Gene Ontology annotations
Aspect: biological process
Evidence codes: IEA electronic annotation

Genes annotated directly: involved in, IEA (7):
- NOG (noggin)
- SHANK3 (SH3 and multiple ankyrin repeat domains 3)
- SLC1A1 (solute carrier family 1 member 1)
- LRRK2 (leucine rich repeat kinase 2)
- JPH3 (junctophilin 3)
- HTR1A (5-hydroxytryptamine receptor 1A)
- CHRD (chordin)

Further genes annotated to more specific terms (7):
- APOE (apolipoprotein E)
- BLOC1S6 (biogenesis of lysosomal organelles complex 1 subunit 6)
- CRBN (cereblon)
- DLG4 (discs large MAGUK scaffold protein 4)
- DRD4 (dopamine receptor D4)
- NLGN2 (neuroligin 2)
- TUBA4A (tubulin alpha 4a)

GO term: exploration behavior
The specific behavior of an organism in response to a novel environment or stimulus.
Identifier: GO:0035640
Synonyms: exploration behaviour; exploratory behavior; exploratory behaviour
Parent terms: is a behavior
Child terms with annotated genes: locomotory exploration behavior (9)
